Gene set: HP_CICATRICIAL_ECTROPION
Species: Homo sapiens
Database: MSigDB 2026.2.Hs, Human Phenotype Ontology
Description: Cicatricial ectropion. An outward turning (eversion) or rotation of the eyelid margin (i.e., ectropion) caused by shortening or contraction of the anterior or middle lamellae related to scarring. [https://orcid.org/0000-0003-0986-4123]
Exact source: HP:0025608

Members (11):
- ABCA1 (ATP binding cassette subfamily A member 1)
- ABCA12 (ATP binding cassette subfamily A member 12)
- ALOX12B (arachidonate 12-lipoxygenase, 12R type)
- ALOXE3 (arachidonate epidermal lipoxygenase 3)
- ASPRV1 (aspartic peptidase retroviral like 1)
- CYP4F22 (cytochrome P450 family 4 subfamily F member 22)
- LIPN (lipase family member N)
- NIPAL4 (NIPA like domain containing 4)
- SDR9C7 (short chain dehydrogenase/reductase family 9C member 7)
- SULT2B1 (sulfotransferase family 2B member 1)
- TGM1 (transglutaminase 1)
